# FAM3D-AS1

Organism: Homo sapiens
Source: Enrichr library lncHUB lncRNA Co-Expression
Set type: genes whose expression correlates most with the named gene across public RNA-seq samples
Resource: https://amp.pharm.mssm.edu/lnchub/

Genes (100):
FUT5, PIGZ, TRIM15, PLS1, CCL24, COXFA4L3, TMEM54, CLRN3, TRABD2A, CALML4, C5orf52, PIGR, SMAGP, CHST5, ATP10B, C9orf152, R3HDML, TNFRSF11A, MUC12, GSKIP, BCL2L14, ANKS4B, NXPE1, FFAR4, CDX1,
FUT2, EPCAM, EFNA2, ADAP1, ASCL2, VIL1, CASP5, PLEKHG6, ISX, SPIRE2, ST14, GPX2, RETNLB, CLDN7, SATB2, LRRIQ4, REP15, ETHE1, MISP, POF1B, PHGR1, MYO7B, MEP1A, GMDS, FCGBP,
NXPE4, BTNL3, TMEM238L, PPP1R14D, PIP5K1B, ST6GALNAC1, CEACAM1, CASP6, EPS8L3, FUT6, ZNF575, CDH17, PRELID2, EPHB2, LRATD1, TSPAN8, LGALS3, CDC42EP5, NOXO1, GPA33, ACSL5, TMEM45B, RNF43, HEPH, LGALS4,
SPMIP10, SLC26A6, FAM3D, CDX2, ANKRD40CL, APOBR, BCL2L15, SULT1B1, SMIM33, SACK1E, XK, FUT3, NXPE2, GUCY2C, B3GNT3, NOX1, FOXD2, COX19, MUC13, GPR35, CEACAM5, PRR15L, ATOH1, ATP2C2, MYO1A
